neuronal ceroid lipofuscinosis 3
Mus musculus, Alliance of Genome Resources disease annotations

A neuronal ceroid lipofuscinosis that is characterized by juvenile-onset of progressive dementia, seizures, and progressive visual failure and an ultrastructural pattern of lipopigment with a 'fingerprint' profile and has material basis in homozygous or compound heterozygous mutation in the CLN3 gene on chromosome 16p11.

Identifier: DOID:0110731
Synonyms: Batten disease; Batten Spielmeyer Vogt disease; CLN3; CLN3-RELATED DISORDER; CLN3-related neuronal ceroid lipofuscinoses; CLN3-related neuronal ceroid lipofuscinosis
Parent terms: is a autosomal recessive disease; is a neuronal ceroid lipofuscinosis
Evidence codes: IEA electronic annotation; TAS traceable author statement

Associated genes (5):
- Clcn3 (chloride channel, voltage-sensitive 3): implicated, TAS (Clcn3<tm1Suc>) PMID:12059962
- Clcn6 (chloride channel, voltage-sensitive 6): implicated, TAS (Clcn6<tm1Tjj>) PMID:16950870
- Cln3 (CLN3 lysosomal/endosomal transmembrane protein, battenin): implicated, TAS (Cln3<tm1Nbm>) PMID:10527801; TAS (Cln3<tm1.1Mem>) PMID:12374761; TAS (Cln3<tm1Mkat>) PMID:10440905; 4 more | implicated via orthology, IEA based on CLN3 (Hsa), YHC3 (Sce), cln3 (Dre)
- Ppt1 (palmitoyl-protein thioesterase 1): implicated, TAS (Ppt1<tm1Hof>) PMID:11717424
- Sbds (SBDS ribosome maturation factor): implicated via orthology, IEA based on SDO1 (Sce)
